Organism: Caenorhabditis elegans
Source: WormEnrichr library Phenotype AutoRIF
Set type: genes linked to the term through PubMed papers that mention both

Genes (11):
- him-10 (Kinetochore protein Nuf2 homolog)
- cdc-25.1 (M-phase inducer phosphatase cdc-25.1)
- hcp-3 (Histone H3-like centromeric protein hcp-3)
- his-72 (Histone H3.3 type 2)
- knl-2 (Kinetochore null protein 2)
- sep-1 (Separin homolog sep-1)
- knl-1 (Outer kinetochore KNL1 complex subunit knl-1)
- clh-3 (Chloride channel protein;Chloride channel protein clh-3)
- his-71 (Histone H3.3 type 1)
- cpar-1 (Histone H3-like centromeric protein cpar-1)
- htz-1 (Histone H2A.V)

Gene list: cell cycle variant
